# favorable

Organism: Homo sapiens
Source: Harmonizome dataset GeneRIF Biological Term Annotations
Set type: biological term
Association: gene-biological term associations from literature-supported statements describing functions of genes
Measurement: association by literature curation

Genes (353):
FOXA1, HPSE, AMH, NUP214, MEFV, WIF1, PTH1R, THPO, PBX3, CXCR3, EPHX1, ERBB2, SOCS2, TCF3, CISH, TMEM25, GCG, ACE, ARL6IP5, VIM, SCN5A, WT1, SPINT1, SCARA3, MIR650,
TNF, STAU1, EIF3A, PLD2, RUNX1, CDKN1B, SEMA3B, LPL, KRAS, INSR, IL10, FTO, TLR3, SHBG, RHOA, ESRP1, IL15, ZEB2, EDNRA, EGLN3, PTEN, SFN, ERCC2, RIGI, CFH,
NEWENTRY, MUC4, ZNHIT3, SCN2A, SOCS3, CXCR1, NFATC2, NPHS2, CHEK2, APOC3, MIR503, F8, MAML2, ABO, CCN2, GSTT1, CETP, CD5, CYP2J2, KLK13, MTOR, AR, IFNL4, CHRNA4, CAVIN3,
EGFR, IGFBP3, APP, EIF4E, FLT1, MME, XIAP, KLF4, KMT2A, HLA-A, VTCN1, MSTN, PPARGC1A, FGFR2, DLK1, PTPN12, NGFR, GHR, GSTP1, EPOR, MIR17, SLC2A1, BABAM2, KCTD10, REPS2,
IL2RA, CLOCK, FGFR3, CD44, ARMS2, ESR2, GJB2, STAT3, BRCA1, COMT, MSMB, FOLR1, HPRT1, CDKN2B, TYMP, MYC, GSTM1, MEIS1, TPO, CDKN1A, B3GNT3, AHR, PDCD5, DDR2, SIRT3,
RIOX2, PDGFB, TGFB1, MMP1, PROM1, FCER2, IGF1, FASLG, MIR20A, COL4A3, NKX2-1, PIK3CA, MIR124-1, PPP3CA, REG4, CDKN2A, BRCA2, SREBF2, NCAM1, HOGA1, IL1A, TIMP2, GNMT, HLA-DRB1, CD4,
CTNNB1, HNF4A, EPHX2, CDC73, BECN1, SPDYA, SOX4, HP, SPDEF, ERBB3, PPARD, MDK, FOXO1, ESR1, NRCAM, CXCL8, MBL2, BCL6, IDH2, HGF, XRCC1, STAT1, DPP4, GREB1, ERG,
CKAP4, SOX2, MTR, IL2, FERMT2, PRAME, MTHFR, LILRB1, CHD5, KMT2E, ALDH1A1, CD40, MGMT, CTLA4, PEBP1, CACNA1E, VEGFA, MIR135B, IL7R, MC4R, MMP2, BMI1, MET, CHEK1, KDR,
ERCC1, NUP98, NSD1, IL6, BAALC, BAX, EP300, ADIPOR1, CYP2C8, HIF1A, MMP7, APOBEC3G, SPARC, CRTC3, SERPINB5, SFRP1, CXCR2, BRAF, ING5, BTG3, CDH1, PDE4DIP, RB1, PIP, UTS2,
TET2, ZBTB17, HTR2A, IDH1, NPPB, PTAFR, CRTC1, AURKA, BIRC5, PTK6, RBM3, SFRP2, SF3B1, FLT3, MLH1, KISS1, MLLT1, PGR, RET, FOXP1, LGALS3, IDO1, TOP2A, KLK8, PTHLH,
ETV1, TLE3, PBX1, FBXW7, MMP10, S100P, DRD2, SCGB2A1, F13A1, BCL2, TNFSF10, ADIPOQ, EPHA1, CXCL10, P2RX4, SLC39A6, IFNG, DDX43, NPM1, EPCAM, STIL, DLC1, CEBPA, FABP2, RHOQ,
EHD1, PTPN13, PLA2G2A, ACE2, CALR, CCNE1, CCL2, KISS1R, MYD88, POU5F1, NPPA, ADRA2B, SERPINF1, GLI3, DYRK2, WIPF1, APOE, NEFH, AZGP1, ETV6, NOTCH1, NANOG, HSPA5, IGF1R, SLC5A8,
MDM2, CHRNB2, WFDC2, PPARG, OLFM1, IFNL3, STAT5A, EPO, ALK, FOXP3, CCND1, IL1B, EDN1, ITGA2, LEP, IGHMBP2, STK11, KLK11, PON1, PPARA, FOXO3, CDC42, MYCN, CXCR4, TFE3,
LCN2, CASP3, THBS1, CDA, NOS2, DRD1, IRF1, HSPA4, CA2, TP53, SIX2, EPPIN, NDRG1, HSPG2, BSG, AKT1, F13B, GYPC, SNCA, SMARCB1, SOX9, IL7, CASR, CCR5, CERT1,
CRP, SNX10, CYP19A1
